GO term: positive regulation of hypersensitivity
Species: Homo sapiens
Database: Gene Ontology annotations
Description: Any process that activates or increases the frequency, rate, or extent of hypersensitivity.
Identifier: GO:0002885
Synonyms: up regulation of hypersensitivity; up-regulation of hypersensitivity; upregulation of hypersensitivity
Parent terms: is a positive regulation of acute inflammatory response to antigenic stimulus; is a regulation of hypersensitivity
Regulates: positively regulates hypersensitivity
Child terms with annotated genes: positive regulation of type III hypersensitivity (1); positive regulation of type IV hypersensitivity (1); positive regulation of type I hypersensitivity (1); positive regulation of type II hypersensitivity (1)
Aspect: biological process
Evidence codes: IEA electronic annotation; ISS sequence or structural similarity

Genes annotated directly (1):
- CCR7 (C-C motif chemokine receptor 7): involved in, ISS; IEA

Further genes annotated to more specific terms (3):
HLA-E ZP3 BTK
